Organism: Escherichia coli K-12
Source: Gene Ontology annotations
Aspect: biological process
Evidence codes: IDA direct assay; IMP mutant phenotype

Genes annotated directly (3):
- yihO (putative sulfoquinovose transporter): acts upstream of or within, IMP PMID:24463506
- csdA (cysteine sulfinate desulfinase): involved in, IDA PMID:9278392
- iscS (cysteine desulfurase IscS): involved in, IDA PMID:10739946

Complexes and other annotated entities (2):
- L-cysteine desulfurase complex: involved in, IDA PMID:10739946
- csdA L-cysteine desulfurase complex: involved in, IDA PMID:9278392

Further genes annotated to more specific terms (40):
- bcr (multidrug efflux pump Bcr)
- cydC (heme ABC transporter subunit CydC)
- cydD (heme ABC transporter subunit CydD)
- cysA (sulfate/thiosulfate ABC transporter ATP binding subunit)
- cysP (thiosulfate/sulfate ABC transporter periplasmic binding protein CysP)
- cysU (sulfate/thiosulfate ABC transporter inner membrane subunit CysU)
- cysW (sulfate/thiosulfate ABC transporter inner membrane subunit CysW)
- cysZ (sulfate:H(+) symporter)
- cyuP (L-cysteine importer)
- dauA (aerobic C4-dicarboxylate transporter DauA)
- eamA (cysteine/O-acetylserine exporter EamA)
- eamB (cysteine/O-acetylserine exporter EamB)
- gsiA (glutathione ABC transporter ATP binding subunit GsiA)
- gsiB (glutathione ABC transporter periplasmic binding protein)
- gsiC (glutathione ABC transporter membrane subunit GsiC)
- gsiD (glutathione ABC transporter membrane subunit GsiD)
- mdtN (putative multidrug efflux pump membrane fusion protein)
- mdtO (putative multidrug efflux pump subunit MdtO)
- metI (L-methionine/D-methionine ABC transporter membrane subunit)
- metN (L-methionine/D-methionine ABC transporter ATP binding subunit)
- metQ (L-methionine/D-methionine ABC transporter membrane anchored binding protein)
- mmuP (S-methyl-L-methionine transporter)
- nlpA (lipoprotein-28)
- sbp (sulfate/thiosulfate ABC transporter periplasmic binding protein Sbp)
- ssuA (aliphatic sulfonate ABC transporter periplasmic binding protein)
- ssuB (aliphatic sulfonate ABC transporter ATP binding subunit)
- ssuC (aliphatic sulfonate ABC transporter membrane subunit)
- tauA (taurine ABC transporter periplasmic binding protein)
- tauB (taurine ABC transporter ATP binding subunit)
- tauC (taurine ABC transporter membrane subunit)
- tcyJ (cystine ABC transporter periplasmic binding protein)
- tcyL (cystine ABC transporter membrane subunit)
- tcyN (cystine ABC transporter ATP binding subunit)
- tcyP (cystine/sulfocysteine:cation symporter)
- thiB (thiamine ABC transporter periplasmic binding protein)
- thiP (thiamine ABC transporter membrane subunit)
- thiQ (thiamine ABC transporter ATP binding subunit)
- tsuA (thiosulfate transporter)
- yijE (cystine exporter)
- yjeH (L-methionine/branched chain amino acid exporter)

GO term: sulfur compound transport
The directed movement of compounds that contain sulfur, out of or within a cell, or between cells, by means of some agent such as a transporter or pore.
Identifier: GO:0072348
Synonyms: sulfur-containing compound transport
Parent terms: is a transport
Child terms with annotated genes: sulfur amino acid transport (16); thiosulfate transport (6); S-methylmethionine transport (1); thiamine transport (3); glutathione transport (6); alkanesulfonate transmembrane transport (6); sulfate transmembrane transport (7); sulfathiazole transmembrane transport (2)
